Organism: Mus musculus
Source: Alliance of Genome Resources disease annotations
Evidence codes: IEA electronic annotation

Associated genes (1):
- Atg4d (autophagy related 4D, cysteine peptidase): implicated via orthology, IEA based on ATG4D (Hsa)

Disease: spermatogenic failure 101
A spermatogenic failure characterized by male infertility due to nonobstructive azoospermia that has material basis in homozygous or compound heterozygous mutation in the ATG4D gene on chromosome 19p13.
Identifier: DOID:0070730
Synonyms: SPGF101
Parent terms: is a autosomal recessive disease; is a spermatogenic failure
